EPIRUBICIN HYDROCHLORIDE
Homo sapiens, Harmonizome dataset DGIdb Drug Targets 2026

Link: https://dgidb.org/results?searchType=drug&searchTerms=EPIRUBICIN HYDROCHLORIDE
Set type: drug
Association: protein-drug associations by data aggregation and curation
Measurement: association by data aggregation

Genes (12):
SERPINE1, BIRC5, BCL2, ERBB2, ABCB1, WRN, USP1, POLI, SMAD3, ATXN2, IDH1, NFE2L2
